# CDP phosphatase activity

Organism: Candida albicans SC5314
Source: Gene Ontology annotations
Aspect: molecular function
Evidence codes: IEA electronic annotation

Catalysis of the reaction: CDP + H2O = CMP + phosphate.

Genes annotated directly (1):
- CAALFM_C406230CA (apyrase): enables, IEA

Identifier: GO:0036384
Synonyms: CDPase activity; cytidine diphosphatase activity; cytidine-diphosphatase activity
Parent terms: is a nucleoside diphosphate phosphatase activity
